Compound: zuclopenthixol
Species: Homo sapiens
Database: Probes & Drugs

Targets (26):
- DRD5 (dopamine receptor D5): antagonist
- SLC6A4 (solute carrier family 6 member 4): biochemical pActivity 5.08
- HDAC6 (histone deacetylase 6): biochemical pActivity 5.47
- SLC6A2 (solute carrier family 6 member 2): biochemical pActivity 4.76
- DRD1 (dopamine receptor D1): antagonist
- CYP3A4 (cytochrome P450 family 3 subfamily A member 4): biochemical pActivity 4.9
- LMNA (lamin A/C): biochemical pActivity 5.95
- CYP1A2 (cytochrome P450 family 1 subfamily A member 2): biochemical pActivity 4.8
- CYP2D6 (cytochrome P450 family 2 subfamily D member 6 (gene/pseudogene)): biochemical pActivity 5.0
- CYP2C19 (cytochrome P450 family 2 subfamily C member 19): biochemical pActivity 5.6
- HTR6 (5-hydroxytryptamine receptor 6): cellular pActivity 6.77
- DRD3 (dopamine receptor D3): biochemical pActivity 7.34
- SLC6A3 (solute carrier family 6 member 3): biochemical pActivity 6.0
- KCNH2 (potassium voltage-gated channel subfamily H member 2): biochemical pActivity 6.05
- ADRA2A (adrenoceptor alpha 2A): antagonist; biochemical pActivity 5.13; cellular pActivity 5.14
- HRH1 (histamine receptor H1): antagonist; biochemical pActivity 7.55
- ADRA2C (adrenoceptor alpha 2C): biochemical pActivity 6.8
- HTR2B (5-hydroxytryptamine receptor 2B): biochemical pActivity 7.84; cellular pActivity 6.04
- HTR2C (5-hydroxytryptamine receptor 2C): biochemical pActivity 6.0
- ADRA2B (adrenoceptor alpha 2B): biochemical pActivity 6.5
- HTR1A (5-hydroxytryptamine receptor 1A): cellular pActivity 5.19
- HTR2A (5-hydroxytryptamine receptor 2A): antagonist; biochemical pActivity 8.34; cellular pActivity 6.29
- DRD2 (dopamine receptor D2): antagonist; biochemical pActivity 7.35
- OPRK1 (opioid receptor kappa 1): biochemical pActivity 5.71
- RORC (RAR related orphan receptor C): biochemical pActivity 5.65
- ADRA1A (adrenoceptor alpha 1A): antagonist; biochemical pActivity 7.94
